# abnormal mental foramen morphology

Organism: Mus musculus
Source: Mouse Genome Informatics, Mammalian Phenotype annotations of single-gene genotypes

any structural anomaly of the small opening located on the anterior surface of the mandible; the mental nerve, a terminal branch of inferior alveolar nerve, and the mental artery leave the mandibular canal through it

Genes whose perturbation gives this phenotype (1):
- Ostm1 (osteopetrosis associated transmembrane protein 1): Ostm1<gl>/Ostm1<gl>

Further genes annotated to more specific terms (1):
- Fign (fidgetin)

Identifier: MP:0030236
Synonyms: abnormal mental foramina morphology
Parent terms: is a abnormal mandible morphology; is a abnormal cranial foramen morphology
Child terms with annotated genes: absent mental foramen (1)
